GO term: mRNA N6-methyladenosine dioxygenase activity
Species: Sus scrofa
Database: Gene Ontology annotations
Description: Catalysis of the oxidative demethylation of N6-methyladenosine RNA, with concomitant decarboxylation of 2-oxoglutarate and releases oxidized methyl group on N6-methyladenosine as formaldehyde.
Identifier: GO:1990931
Synonyms: mRNA N(6)-methyladenine demethylase; mRNA N(6)-methyladenosine dioxygenase activity
Parent terms: is a oxidative RNA demethylase activity
Aspect: molecular function
Evidence codes: IBA biological aspect of ancestor; IEA electronic annotation

Genes annotated directly (4):
- ALKBH5 (alkB homolog 5, RNA demethylase): enables, IEA; IBA
- FTO (FTO alpha-ketoglutarate dependent dioxygenase): enables, IEA
- METTL3 (methyltransferase 3, N6-adenosine-methyltransferase complex catalytic subunit): contributes to, IEA
- METTL4 (methyltransferase 4, N6-adenosine): contributes to, IEA
